Set: PMC7392169-jjaa022 Suppl Supplementary File 2.xlsx-LPS P 0 06-LPS Induced Gene Expression P 0 06 IRF6
Species: Homo sapiens
Database: Enrichr library Rummagene transcription factors
Study: PMC7392169
Set type: gene sets mined from supplementary tables of open-access papers
Resource: https://rummagene.com/

Genes (38):
ALOX5AP ATAD5 ATAT1 BHLHE41 BIRC5 CDH15 CEP78 CTHRC1 DCXR DNA2 ENTPD5 IFT38 IL23A INO80B KYNU LAMC2 MATK MATN3 NFRKB PDCD6IP POLRMT PRDM7 PRDM9 PRPH PTRH1
RAB18 RALGPS1 RASSF9 SGO1 SGPP2 SLC46A1 SLC7A6 TBC1D17 TGFB2 TGIF1 TIPE3 TNFAIP3 ZNF334
